# L-proline biosynthetic process (GO:0055129)

Organism: Mus musculus
Source: miEAA, GO Annotations indirect mature

microRNAs (13):
mmu-miR-10b-5p, mmu-miR-139-5p, mmu-miR-1192, mmu-miR-5135, mmu-miR-665-3p, mmu-miR-582-5p, mmu-miR-652-3p, mmu-miR-495-3p, mmu-miR-706, mmu-miR-5119, mmu-miR-339-5p, mmu-miR-10a-5p, mmu-miR-3082-5p
